Compound: RO 40-6055
Species: Homo sapiens
Database: DGIdb

Targets (6):
- RARA (retinoic acid receptor alpha): agonist; GuideToPharmacology
- RARG (retinoic acid receptor gamma): agonist; GuideToPharmacology
- AR (androgen receptor): DTC
- RARB (retinoic acid receptor beta): agonist; GuideToPharmacology
- NFE2L2 (NFE2 like bZIP transcription factor 2): DTC
- VDR (vitamin D receptor): DTC
